Organism: Homo sapiens
Source: ChEA3 tissue library, breast
Content: genes co-expressed with the factor in samples of this tissue

Co-expressed genes (300):
PAPOLA UBFD1 JADE3 PDCD6IP CCNJ STT3B TOP2B PROSER1 SMG7 HMGN1 XPO1 RAB5A PIP5K1A MBLAC2 AREL1 PPP3R1 AP1G1 ZNF664 TOP1 ACTR2 LYSET SYNCRIP SRSF1 PTGES3 PRDM4
HSPA9 GNPNAT1 WASHC5 DHX9 RAD23B SRSF9 ATIC CNOT11 ARCN1 YWHAZ INTS14 HOXC13 ATXN7L3B MIER3 TDG PAK2 TRIM25 BRMS1L UBQLN1 FUBP3 NCOA5 RBM12 UNC119B TBK1 TWF1
RAD17 HMGN2 LARP4 CHTF8 OTUD6B RINT1 UBE2E1 PABIR2 ZBTB33 DDX42 NCBP2 USP10 ZBTB2 TMED10 CBLL1 ZNF174 PUM2 NBN HNRNPH1 RIMOC1 ENOPH1 EIF4G2 BBS10 SPIN1 FAM199X
FAM91A1 STARD7 LARP1 RP3-382I10.7 GSPT1 GTF2I PRRC1 GSK3B IL17D NEMP1 SCYL2 ZBTB26 KPNA1 PTPN11 SPIN3 DCAF7 ATXN1L PRMT6 EIF4G1 RCC2 AKAP11 HNRNPAB TOPBP1 ZNF354A PCBP2
VAPB TAF7 DNAJC13 GXYLT1 GTF3C4 XPO4 PI4K2B APH1A ZSCAN32 YWHAG UBXN2B TRAPPC10 ADAR SEPHS2 DHX15 OCRL CS XPOT CCDC47 SOCS4 ZNF146 ZBTB9 CDC23 SIN3A HNRNPK
ETF1 SLC38A1 DCLRE1B NSF ALKBH1 RRN3 NOMO1 SUPT20H KANSL2 RPE FAF2 FAM168B PSMD12 ANKRD52 DYNLL2 SLC35A1 RAB14 HNRNPH2 ADGRG6 UBE4A SYPL1 CPSF7 MTMR1 CHUK MAP3K7
DCAF12 CCDC6 CPSF6 MMGT1 ATP5F1B ZBTB6 PCYT1A MBTPS1 TSPYL4 GZF1 HIPK1 ZDHHC20 KDM1B NUP153 NRAS MOAP1 NOMO3 GTF2IP4 PIK3R4 GYG1 ZDHHC23 HNRNPA1P16 SMIM15 KPNA3 CAND1
RNF139 NUS1 DLST CERS2 OSBPL11 UNG REEP5 KDM3B EXD2 NUP160 PRKAB2 API5 TRUB1 AP4E1 NCBP1 CBX1 C5orf24 GSKIP KHDRBS1 CMTR2 RFX5 ERI2 HNRNPA1 EIF5 AP1AR
EIF4H COG3 LRPPRC ATP6V1C1 HUWE1 PSPC1 IGSF3 NELFCD POLE3 ARPP19 HSPD1 BOD1 THAP10 SLC25A38 RP11-61N20.3 LMNB1 CCNT1 SFPQ PPM1H STAU1 UBL3 NUP58 RFWD3 MBTPS2 METAP1
RAB10 PURB ZNF239 ZNF287 HNRNPC PAIP1 RNF6 NOLC1 UBE2K AFG3L2 DNAAF2 TRIM37 PUS7 MAPK6 HNRNPR HARS2 YTHDF3 SQLE WASL LTAP1 TIMELESS CDH1 LSM14B ENSA PFN2
OSGIN2 PSMD6 SCAF8 SNX4 HS2ST1 CACNG4 DAG1 PIP4K2C ASXL2 AIFM1 ZNF322 JPT2 NUDT4B NUDT4P2 ZCCHC14 TRRAP UMAD1 AZIN1 NUDT12 THOC7 NUCLEOLIN CANX PPAT XPO5 SUPT16H
DARS2 VCPKMT GOLGA5 PHOSPHO2 MTFR1 KRT8 ZMYND11 TWNK OXSR1 GPHRB GLE1 HNRNPUL1 ICE1 USP32 TMEM184C KLHL12 TAF9B STX6 CDK4 EIF2S1 USP7 SLC39A9 RAB1A RFX7 PDS5A

Transcription factor: UBP1 (upstream binding protein 1)
